ZZZ3 (zinc finger ZZ-type containing 3)
Homo sapiens, ChEA3 tissue library, pancreas

Content: genes co-expressed with the factor in samples of this tissue

Co-expressed genes (300):
LIN7C, EXOC8, DMXL1, ZBTB41, FAM169A, MIB1, MSANTD4, TRIM23, UBE3A, MATR3, PALS2, ATP6V1A, SKIC3, MAP3K4, TRAPPC8, NBAS, RLIM, SMU1, BIRC6, RANBP6, PRKAR1A, ZNF24, DYRK1A, SETX, CAND1,
LNPK, AFTPH, UBR1, ZNF510, RANBP2, GOLM2, SNX13, COPB1, FOCAD, WDR47, SMAD4, RGS22, CLASP2, EML5, DOP1A, TULP4, FBXL4, SDE2, HCFC2, SLC39A9, PTEN, ZNF252P, WDR7, ZNF484, ZNF468,
HIPK3, ZFYVE9, FAN1, SLC30A9, MGA, EPB41L5, PPP4R2, FNIP1, KLHL11, RAB33B, PLCL2, NECAP1, RAB3GAP1, CYP51A1, ANKRD13C, LNPEP, TRPM7, ECPAS, COG3, CNTN1, KCNB2, PPP1CB, ARHGAP5, EIF4B, DENND4C,
ZRANB1, IBTK, SCAMP1, DNAJC3, ZNF304, THAP5, HERC1, RRAGD, PCDHAC1, ARHGAP12, SLC25A46, APPBP2, ZDHHC17, FEM1B, ZDBF2, HAPSTR1, MIER3, FBXL5, EIF4A2, UBE2W, ZYG11B, CASD1, NAP1L3, HSPA13, RPRD1A,
PEG3, VPS54, DMXL2, PPM1K, PAFAH1B2, CAPN7, PNMA2, ZNF451, ZBED6, STXBP5, BTBD3, POLR2B, ATF2, ZFAND4, LMBRD2, EAF1, ZNF772, RGPD8, FAM135A, TMEM132D, ATRNL1, MARCHF7, SNX14, GZF1, SRBD1,
DNAJB14, USP47, SLC9D1, PJA2, ZNF25, ZNF148, ZNF329, ARFGEF2, ANO5, ACAP2, LCORL, TTBK2, GFPT1, VPS50, FNDC3A, PANK3, WASHC4, ZNF28, PIKFYVE, ZDHHC21, SELENOI, ULK4, TMEM167A, HECTD1, UBR3,
ELP1, ZNF483, CDS2, SLC71A1, GPRASP2, HEATR5B, UFM1, AP1AR, CEP120, SUCO, MED23, KLHDC10, FAM171B, EXOC2, ARPP19, THAP9, ZNF543, APPL1, RIMBP3C, CDC5L, ENPP4, PTK2, RUFY3, SPAST, CLCN3,
SERINC1, SPART, RADX, TMEM170B, ZNF441, SLC8A1, SENP5, SMAD5, GCC1, CCNT1, SPOPL, ZNF81, CHUK, OTUD3, NOL4, PNMA8A, NDUFS1, ZNF460, TMED8, NUDT12, CACNA1B, ZBTB6, CMTR2, ZNF570, ASCC3,
ADGRV1, PAM, DHX40, SEC22C, STXBP5L, TNPO1, FAM20B, PPM1H, SMARCA5, NRXN1, SYP, ABHD10, ZNF322, SYT4, IFT70A, NUP58, ZNF181, POLK, FAM135B, GPBP1, ZNF525, RP11-407N17.3, RMND5A, PARG, ZNF518B,
RCAN3, ZNF407, USP34, ZNF627, USP38, RNF14, TBCEL, TP53BP1, ARL1, ZBTB11, TRIM37, LPGAT1, KDM4C, METTL14, NALCN, CACUL1, SOCS4, PPEF2, SLC7A2, MTMR6, NEK4, GPR158, TMEM232, MAP3K15, SRP54,
NBEA, CANX, SLC2A13, TMED7, ZNF491, ZDHHC2, MIGA1, BLTP1, PTAR1, SEC22B, BAG5, AZIN1, ABCD3, NAA30, EDEM3, MGAT4A, LRBA, DDX6, VPS13C, SARS1, AMFR, HMGCLL1, KIDINS220, KATNAL1, FSTL5,
EIF2AK3, TSPYL5, ATP10D, ICE2, TVP23B, STAM2, TYW2, SSTR3, RNGTT, SAR1A, SLC33A1, RC3H2, ZNF420, ATM, ZHX1, ETNK1, TTC21B, MON2, ZNF132, SPTB, PAFAH1B1, ANKEF1, PPM1A, TOGARAM1, TOMM70
